# MED22 (mediator complex subunit 22)

Organism: Homo sapiens
Source: ChIP-Atlas target genes
Method: ChIP-seq peaks within 1 kb of the transcription start site, averaged over public experiments; at most 1,000 genes are listed

Genes ranked by mean peak score (5):
MTRNR2L2, MTRNR2L8, RGPD2, RGPD1, WDR74
